Tubulin beta-1 chain (TUBB1)
Therapeutic Target Database, clinical trial target

Gene: TUBB1
Synonyms: TUBB1
Class: Tubulin family
Function: Tubulin is the major constituent of microtubules. It binds two moles of GTP, one at an exchangeable site on the beta chain and one at a non-exchangeable site on the alpha chain.

Drugs by highest clinical status
Phase 2: PI-88/Taxotere (modulator)
Phase 1: AI-850 (modulator); Irofulven/Taxotere (modulator)
Investigative: Angiostatin/paclitaxel/carboplatin (modulator)
